Lymph node_CT1_Follicular Dendritic Cell
Homo sapiens, Harmonizome dataset HuBMAP ASCT+B Annotations

Link: http://purl.obolibrary.org/obo/CL_0000442
Set type: cell type
Association: gene-cell type associations from curated genetic association studies
Measurement: association by various assays and literature curation

Genes (8):
MFGE8 CXCL13 FCGR2C CR1 VCAM1 CR2 MADCAM1 FCER2
